microRNA set: reproductive system development
Species: Mus musculus
Database: miEAA, miRPathDB GO Biological process mature

microRNAs (7):
- mmu-miR-125b-2-3p
- mmu-miR-133b-3p
- mmu-miR-135a-5p
- mmu-miR-135b-5p
- mmu-miR-3074-1-3p
- mmu-miR-466n-3p
- mmu-miR-669m-3p
